central nervous system lymphoma
Danio rerio, Alliance of Genome Resources disease annotations

A hematologic cancer that has material basis in lymphoma located in central nervous system.

Identifier: DOID:3234
Synonyms: microglioma; PCNSL; primary central nervous system lymphoma; primary CNS lymphoma
Parent terms: is a lymphoma; is a central nervous system hematologic cancer
Evidence codes: IEA electronic annotation

Associated genes (4):
- btk (Bruton tyrosine kinase): implicated via orthology, IEA based on BTK (Hsa)
- cd79b (CD79b molecule, immunoglobulin-associated beta): implicated via orthology, IEA based on CD79B (Hsa)
- il10 (interleukin 10): implicated via orthology, IEA based on IL10 (Hsa)
- myd88 (MYD88 innate immune signal transduction adaptor): implicated via orthology, IEA based on MYD88 (Hsa)
